SLC25A19
Homo sapiens, miEAA, miRTarBase mature

microRNAs (4):
hsa-miR-543, hsa-miR-1-3p, hsa-let-7b-5p, hsa-miR-155-5p
